Organism: Danio rerio
Source: Gene Ontology annotations
Aspect: molecular function
Evidence codes: ISS sequence or structural similarity

Genes annotated directly (1):
- nudt18 (nudix (nucleoside diphosphate linked moiety X)-type motif 18): enables, ISS

GO term: 8-hydroxy-dADP phosphatase activity
Catalysis of the reaction: 8-hydroxy-dADP + H2O = 8-hydroxy-dAMP + phosphate.
Identifier: GO:0044717
Parent terms: is a nucleoside diphosphate phosphatase activity
